Organism: Homo sapiens
Source: Enrichr library lncHUB lncRNA Co-Expression
Set type: genes whose expression correlates most with the named gene across public RNA-seq samples
Resource: https://amp.pharm.mssm.edu/lnchub/

Genes (100):
ABCB5 ABR ACCSL AGPAT1 ALX1 ANXA5 AP1S2 ARMC9 ASB11 BBS5 C10orf90 C12orf76 CA14 CABLES1 CAPN3 CCDC140 CD63 CDK2 CHCHD6 CITED1 CLCN7 DSTYK EDNRB EFCAB5 ETV5
EXTL1 FAM53B FBXO7 FMN1 GAPDHS GLMP GPR137B GPR143 HACD1 HEXA HPS4 HPS5 IGSF11 IRF4 LGI3 LRRN4CL LURAP1 LZTS1 MITF MLANA MMP17 MYEF2 MYO10 MYO5A NANOS1
NSG1 P2RX7 PAX3 PHACTR1 PIP4K2A PIR PKNOX2 PLXNC1 PMEL PPT2 PPT2-EGFL8 RAB38 RENBP RGS12 RGS20 RTTN RXRG S100A1 S100A13 SDCBP SGCD SLC24A5 SLC45A2 SLC6A17 SNCA
SNX8 SOX1 SOX10 SPATA9 ST3GAL4 ST3GAL5 ST3GAL6 ST6GALNAC2 STAM STK32A STX7 TBC1D16 TEKTIP1 TMEM200C TMEM229B TRAK2 TRPM1 TSPAN10 TYR TYRO3 TYRP1 UBL3 VAT1 WDFY1 ZNF106

Gene list: STK32A-AS1
